regulation of cell cycle phase transition
Xenopus tropicalis, Gene Ontology annotations

Any process that modulates the frequency, rate or extent of cell cycle phase transition.

Identifier: GO:1901987
Synonyms: cell cycle control; regulation of cell cycle transition
Parent terms: is a regulation of cell cycle process
Regulates: regulates cell cycle phase transition
Child terms with annotated genes: regulation of cell cycle checkpoint (7); negative regulation of cell cycle phase transition (81); positive regulation of cell cycle phase transition (19); regulation of mitotic cell cycle phase transition (90); regulation of meiotic cell cycle phase transition (8); regulation of metaphase/anaphase transition of cell cycle (27); regulation of cell cycle G2/M phase transition (37); regulation of cell cycle G1/S phase transition (26)
Aspect: biological process
Evidence codes: IBA biological aspect of ancestor

Genes annotated directly: involved in, IBA (7):
cdk14, cdk15, cdk16, cdk18, cdk5, dbf4, dbf4b

Further genes annotated to more specific terms (122):
- fbxo5 (F-box protein 5)
- ccndx (cyclin Dx)
- nbn (nibrin)
- LOC100488442 (ankyrin repeat domain-containing protein 63)
- cdk2ap2 (cyclin-dependent kinase 2 associated protein 2)
- lcmt1 (leucine carboxyl methyltransferase 1)
- orc1 (origin recognition complex subunit 1)
- wac (WW domain containing adaptor with coiled-coil)
- ripply2 (ripply transcriptional repressor 2)
- rad1 (RAD1 checkpoint DNA exonuclease)
- atrip (ATR interacting protein)
- tex14 (testis expressed 14, intercellular bridge forming factor)
- eme1 (essential meiotic structure-specific endonuclease 1)
- chfr (checkpoint with forkhead and ring finger domains, E3 ubiquitin protein ligase)
- aven (apoptosis, caspase activation inhibitor)
- eme2 (essential meiotic structure-specific endonuclease subunit 2)
- cdkn2c (cyclin-dependent kinase inhibitor 2C)
- cdk5rap2 (CDK5 regulatory subunit associated protein 2)
- uimc1 (ubiquitin interaction motif containing 1)
- atm (ATM serine/threonine kinase)
- anapc15 (anaphase promoting complex subunit 15)
- ccne1 (cyclin E1)
- hus1 (HUS1 checkpoint clamp component)
- psme1 (proteasome activator subunit 1)
- trip13 (thyroid hormone receptor interactor 13)
- haspin (histone H3 associated protein kinase)
- cul3 (cullin 3)
- kntc1 (kinetochore associated 1)
- rad9a (RAD9 checkpoint clamp component A)
- rbl1 (retinoblastoma-like 1)
- cdkn2b (cyclin-dependent kinase inhibitor 2B)
- znf830 (zinc finger protein 830)
- chek2 (checkpoint kinase 2)
- chek1 (checkpoint kinase 1)
- zfyve19 (zinc finger FYVE domain containing 19)
- cdc6 (cell division cycle 6)
- usp28 (ubiquitin specific peptidase 28)
- spdl1 (spindle apparatus coiled-coil protein 1)
- klhl22 (kelch like family member 22)
- psme3 (proteasome activator subunit 3)
- cenpf (centromere protein F)
- ccne2 (cyclin E2)
- fancd2 (FA complementation group D2)
- donson (downstream neighbor of SON)
- clspn (claspin)
- timeless (timeless circadian regulator)
- dot1l (DOT1-like histone H3K79 methyltransferase)
- rhno1 (RAD9-HUS1-RAD1 interacting nuclear orphan 1)
- aurkb (aurora kinase B)
- mad2l1bp (MAD2L1 binding protein)
- pagr1 (PAXIP1 associated glutamate-rich protein 1)
- cdkn2d (cyclin-dependent kinase inhibitor 2D)
- rpa2 (replication protein A2)
- mtbp (MDM2 binding protein)
- mad2l1 (mitotic arrest deficient 2 like 1)
- myo16 (myosin XVI)
- babam1 (BRISC and BRCA1 A complex member 1)
- stk35l (serine/threonine kinase 35 like)
- etaa1 (ETAA1, ATR kinase activator)
- mus81 (MUS81 structure-specific endonuclease subunit)
- nabp2 (nucleic acid binding protein 2)
- zfp36l2 (ZFP36 ring finger protein-like 2)
- ndc80 (NDC80 kinetochore complex component)
- mad1l1 (mitotic arrest deficient 1 like 1)
- cdt1 (chromatin licensing and DNA replication factor 1)
- brcc3 (BRCA1/BRCA2-containing complex subunit 3)
- ttk (TTK protein kinase)
- plk3 (polo-like kinase 3)
- tipin (timeless interacting protein)
- cdc25b (cell division cycle 25B)
- plk1 (polo like kinase 1)
- fbxo31 (F-box protein 31)
- psme2 (proteasome activator subunit 2)
- ticrr (TOPBP1-interacting checkpoint and replication regulator)
- anapc5 (anaphase promoting complex subunit 5)
- XB5832479 (provisional ortholog of cell division cycle 25C)
- mdc1 (mediator of DNA damage checkpoint 1)
- ccnd1 (cyclin D1)
- anapc7 (anaphase promoting complex subunit 7)
- sack1d (scaffolding CK1 anchoring protein D)
- dtl (denticleless E3 ubiquitin protein ligase homolog)
- topbp1 (DNA topoisomerase II binding protein 1)
- bub1 (BUB1 mitotic checkpoint serine/threonine kinase)
- rb1 (retinoblastoma 1)
- atr (ATR serine/threonine kinase)
- cdc14b (cell division cycle 14B)
- babam2 (BRISC and BRCA1 A complex member 2)
- bub3 (BUB3 mitotic checkpoint protein)
- cdc25a (cell division cycle 25A)
- zwilch (zwilch kinetochore protein)
- brca1 (breast cancer 1)
- rad9b (RAD9 checkpoint clamp component B)
- hormad1 (HORMA domain containing 1)
- plk5 (polo like kinase 5 (inactive))
- dyrk3 (dual specificity tyrosine-(Y)-phosphorylation regulated kinase 3)
- cdc14a (cell division cycle 14A)
- znf207 (zinc finger protein 207)
- pkmyt1 (protein kinase, membrane associated tyrosine/threonine 1)
- cdc25c (cell division cycle 25C)
- anapc11 (anaphase promoting complex subunit 11)
- abraxas1 (abraxas 1, BRCA1 A complex subunit)
- kank2 (KN motif and ankyrin repeat domains 2)
- wdr76 (WD repeat domain 76)
- zw10 (zw10 kinetochore protein)
- cdc23 (cell division cycle 23)
- tp53bp1 (tumor protein p53 binding protein 1)
- eif2ak4 (eukaryotic translation initiation factor 2 alpha kinase 4)
- cenpe (centromere protein E)
- gpr132 (G protein-coupled receptor 132)
- rbl2 (retinoblastoma-like 2)
- rad17 (RAD17 checkpoint clamp loader component)
- nek10 (NIMA-related kinase 10)
- cdc16 (cell division cycle 16)
- cdkn1a (cyclin-dependent kinase inhibitor 1A)
- nek6 (NIMA-related kinase 6)
- miip (migration and invasion inhibitory protein)
- cdk1 (cyclin-dependent kinase 1)
- cdc7 (cell division cycle 7)
- mre11 (MRE11 homolog, double strand break repair nuclease)
- anapc4 (anaphase promoting complex subunit 4)
- wee1 (WEE1 G2 checkpoint kinase)
- bub1b (BUB1B, mitotic checkpoint serine/threonine kinase)
